# cellular response to misfolded protein

Organism: Nakaseomyces glabratus CBS 138
Source: Gene Ontology annotations
Aspect: biological process
Evidence codes: IEA electronic annotation

Any process that results in a change in state or activity of a cell (in terms of movement, secretion, enzyme production, gene expression, etc.) as a result of a misfolded protein stimulus.

Genes annotated directly (1):
- CAGL0G03883g: acts upstream of or within, IEA

Further genes annotated to more specific terms (2):
CAGL0H07315g, UBP3

Identifier: GO:0071218
Parent terms: is a cellular response to topologically incorrect protein; is a response to misfolded protein
Child terms with annotated genes: cytoplasm protein quality control by the ubiquitin-proteasome system (2)
